microRNA set: Golgi cisterna membrane
Species: Homo sapiens
Database: miEAA, miRPathDB GO Cellular component mature

microRNAs (3):
hsa-miR-30a-5p, hsa-miR-638, hsa-miR-6850-3p
